Organism: Mus musculus
Source: Alliance of Genome Resources curated wild-type expression
Aspect: anatomical structure

Genes expressed here (21):
- Ptch1 (patched 1): (TS20, RNA in situ) PMID:34796774
- Dkk1 (dickkopf WNT signaling pathway inhibitor 1): (TS20, RNA in situ) PMID:38274045
- Des (desmin): (TS20, immunohistochemistry) PMID:22476899
- Pcsk6 (proprotein convertase subtilisin/kexin type 6): (TS20, RNA in situ) PMID:9291583
- Foxd3 (forkhead box D3): (TS20, RNA in situ) PMID:41155247
- Vim (vimentin): (TS20, immunohistochemistry) PMID:22476899
- Gnrh1 (gonadotropin releasing hormone 1): (TS20, RT-PCR) PMID:15155575
- Kdr (kinase insert domain protein receptor): (TS19, immunohistochemistry) PMID:30793310; (TS20, immunohistochemistry) PMID:30793310; 1 more
- Lhx8 (LIM homeobox protein 8): (TS20, RNA in situ) PMID:8929991; (TS20, RNA in situ) PMID:9078439
- Gas1 (growth arrest specific 1): (TS20, RNA in situ) PMID:34796774
- Vegfa (vascular endothelial growth factor A): (TS20, RNA in situ) PMID:30793310
- Sema3a (sema domain, immunoglobulin domain (Ig), short basic domain, secreted, (semaphorin) 3A): (TS19, RNA in situ) PMID:15604101; (TS20, RNA in situ) PMID:15604101
- Jtb (jumping translocation breakpoint): (TS20, RNA in situ) PMID:41155247
- Prph (peripherin): (TS19, immunohistochemistry) PMID:30793310; (TS19, immunohistochemistry) PMID:15604101
- Sox2 (SRY (sex determining region Y)-box 2): (TS20, RNA in situ) PMID:23462476; (TS19, RNA in situ) PMID:23462476
- Cdkn1a (cyclin dependent kinase inhibitor 1A): (TS20, RNA in situ) PMID:20123092
- Creb3l1 (cAMP responsive element binding protein 3-like 1): (TS20, RNA in situ) PMID:11685542
- Bmp2 (bone morphogenetic protein 2): (TS20, RNA in situ) PMID:20123092
- Sox10 (SRY (sex determining region Y)-box 10): (TS20, RNA in situ) PMID:41155247
- Shh (sonic hedgehog signaling molecule): (TS20, RNA in situ) PMID:23606267; (TS20, RNA in situ) PMID:27611193; 2 more
- Als2 (alsin Rho guanine nucleotide exchange factor): (TS20, knock-in reporter) PMID:15686953

Structure: lower jaw primordium
Identifier: EMAPA:38027
Parent terms: part of jaw primordium
